Organism: Drosophila melanogaster
Source: FlyEnrichr library GO Biological Process GeneRIF Predicted zscore
Set type: genes predicted for the term from their co-expression with genes already linked to it

Genes (33):
gammaTub23C smo Cbp80 Apc2 wls Cp190 Hmr hpo Utx Lac Su(var)3-9 mbt Chro Hel25E Spt6 mod(mdg4) pod1 nito Ada3 gro exd shg Wnt5 pzg pnut
Prp40 jing egg CoRest jumu tgo HDAC1 CtBP

Gene list: germarium-derived cystoblast division (GO:0048142)
